# autosomal recessive limb-girdle muscular dystrophy

Organism: Mus musculus
Source: Alliance of Genome Resources disease annotations
Evidence codes: IEA electronic annotation

A limb-girdle muscular dystrophy has material basis in autosomal recessive inheritance.

Associated genes (5):
- Trim3 (tripartite motif-containing 3): implicated via orthology, IEA based on tn (Dme)
- Pomt2 (protein-O-mannosyltransferase 2): implicated via orthology, IEA based on POMT2 (Hsa)
- Poglut1 (protein O-glucosyltransferase 1): implicated via orthology, IEA based on POGLUT1 (Hsa), rumi (Dme)
- Snupn (snurportin 1): implicated via orthology, IEA based on Snup (Dme)
- Trim2 (tripartite motif-containing 2): implicated via orthology, IEA based on tn (Dme)

Further genes annotated to more specific terms (31):
Pomgnt1, Capn3, Dysf, Crppa, Vdr, Jag2, Popdc3, Ldb3, Pomgnt2, Pomk, Dag1, Ano5, Lims2, Trim32, Hmgcr, Pomt1, Lama2, Sgca, Fktn, Sgcd, Sgcb, Tor1aip1, Popdc1, Tcap, Gmppb,
Ttn, Sgcg, Des, Fkrp, Trappc11, Plec

Identifier: DOID:0110274
Synonyms: recessive limb-girdle muscular dystrophy
Parent terms: is a autosomal recessive disease; is a limb-girdle muscular dystrophy
Child terms with annotated genes: autosomal recessive limb-girdle muscular dystrophy type 28 (1); autosomal recessive limb-girdle muscular dystrophy type 26 (1); autosomal recessive limb-girdle muscular dystrophy type 23 (1); autosomal recessive limb-girdle muscular dystrophy type 27 (1); autosomal recessive limb-girdle muscular dystrophy type 29 (1); myofibrillar myopathy 1 (2); autosomal recessive limb-girdle muscular dystrophy type 2Z (1); autosomal recessive limb-girdle muscular dystrophy type 2A (1); autosomal recessive limb-girdle muscular dystrophy type 2B (2); autosomal recessive limb-girdle muscular dystrophy type 2C (1); autosomal recessive limb-girdle muscular dystrophy type 2D (2); autosomal recessive limb-girdle muscular dystrophy type 2E (1); autosomal recessive limb-girdle muscular dystrophy type 2F (1); autosomal recessive limb-girdle muscular dystrophy type 2G (1); autosomal recessive limb-girdle muscular dystrophy type 2H (3); autosomal recessive limb-girdle muscular dystrophy type 2J (1); autosomal recessive limb-girdle muscular dystrophy type 2L (2); autosomal recessive limb-girdle muscular dystrophy type 2Q (1); autosomal recessive limb-girdle muscular dystrophy type 2S (1); autosomal recessive limb-girdle muscular dystrophy type 2W (1); autosomal recessive limb-girdle muscular dystrophy type 2Y (1); autosomal recessive limb-girdle muscular dystrophy type 2X (1); autosomal recessive limb-girdle muscular dystrophy type 2O (1); autosomal recessive limb-girdle muscular dystrophy type 2P (1); autosomal recessive limb-girdle muscular dystrophy type 2T (1); autosomal recessive limb-girdle muscular dystrophy type 2U (1); autosomal recessive limb-girdle muscular dystrophy type 2M (1); autosomal recessive limb-girdle muscular dystrophy type 2K (1); autosomal recessive limb-girdle muscular dystrophy type 2N (1); autosomal recessive limb-girdle muscular dystrophy type 2I (1); muscular dystrophy-dystroglycanopathy type B14 (1); muscular dystrophy-dystroglycanopathy type C12 (1); muscular dystrophy-dystroglycanopathy type C8 (1)
